Organism: Sulfolobus acidocaldarius DSM 639
Source: iModulonDB, dataset modulome
Method: independent component analysis of an RNA expression compendium
Expression variance explained: 0.30%

Member genes:
- fadR (SACI_RS05275): Saci-specific FadR transcriptional regulator (TetR/AcrR family) [Transcription]

iModulon: FadR-KO iModulon
Function: Accounts for fadR knock-out
Category: Genomic
